Gene group: Tweety family (TTYH)
Species: Homo sapiens
Database: HGNC gene groups
Description: References: PMID:18577513.
Identifier: HGNC group 1830

Members (3):
- TTYH2 (tweety family member 2)
- TTYH3 (tweety family member 3)
- TTYH1 (tweety family member 1)
